Organism: Homo sapiens
Source: miEAA, GO Annotations indirect mature

microRNAs (85):
- hsa-miR-103a-3p
- hsa-miR-107
- hsa-miR-122-5p
- hsa-miR-1227-3p
- hsa-miR-1251-5p
- hsa-miR-1257
- hsa-miR-1276
- hsa-miR-1287-3p
- hsa-miR-1301-3p
- hsa-miR-133a-3p
- hsa-miR-133b
- hsa-miR-142-5p
- hsa-miR-146a-5p
- hsa-miR-146b-5p
- hsa-miR-150-5p
- hsa-miR-15a-5p
- hsa-miR-15b-5p
- hsa-miR-16-5p
- hsa-miR-182-5p
- hsa-miR-1827
- hsa-miR-193b-3p
- hsa-miR-195-5p
- hsa-miR-3163
- hsa-miR-340-5p
- hsa-miR-34a-3p
- hsa-miR-3617-3p
- hsa-miR-3650
- hsa-miR-3659
- hsa-miR-3929
- hsa-miR-4252
- hsa-miR-4282
- hsa-miR-4286
- hsa-miR-4293
- hsa-miR-4311
- hsa-miR-4478
- hsa-miR-4480
- hsa-miR-4497
- hsa-miR-455-5p
- hsa-miR-4649-3p
- hsa-miR-4666a-3p
- hsa-miR-4679
- hsa-miR-4722-5p
- hsa-miR-4768-3p
- hsa-miR-4786-3p
- hsa-miR-4790-3p
- hsa-miR-4793-3p
- hsa-miR-485-5p
- hsa-miR-5002-5p
- hsa-miR-5009-3p
- hsa-miR-5047
- hsa-miR-5186
- hsa-miR-545-3p
- hsa-miR-548c-3p
- hsa-miR-550b-2-5p
- hsa-miR-551b-5p
- hsa-miR-5586-3p
- hsa-miR-5590-3p
- hsa-miR-5591-3p
- hsa-miR-5684
- hsa-miR-5692a
- hsa-miR-583
- hsa-miR-589-5p
- hsa-miR-590-3p
- hsa-miR-595
- hsa-miR-596
- hsa-miR-615-3p
- hsa-miR-6513-3p
- hsa-miR-6516-5p
- hsa-miR-660-5p
- hsa-miR-661
- hsa-miR-665
- hsa-miR-6729-3p
- hsa-miR-6808-5p
- hsa-miR-6884-5p
- hsa-miR-6893-5p
- hsa-miR-7153-5p
- hsa-miR-7156-3p
- hsa-miR-7160-5p
- hsa-miR-759
- hsa-miR-7703
- hsa-miR-7843-3p
- hsa-miR-9-3p
- hsa-miR-922
- hsa-miR-940
- hsa-miR-98-5p

microRNA set: polyamine transmembrane transport (GO:1902047)
